Organism: Homo sapiens
Source: Harmonizome dataset KEGG Pathways
Set type: pathway
Association: protein-pathway associations from curated pathways
Measurement: association by literature curation

Genes (29):
- BRAF (B-Raf proto-oncogene, serine/threonine kinase)
- CCDC6 (coiled-coil domain containing 6)
- CCND1 (cyclin D1)
- CDH1 (cadherin 1)
- CTNNB1 (catenin beta 1)
- HRAS (HRas proto-oncogene, GTPase)
- KRAS (KRas proto-oncogene, GTPase)
- LEF1 (lymphoid enhancer binding factor 1)
- MAP2K1 (mitogen-activated protein kinase kinase 1)
- MAP2K2 (mitogen-activated protein kinase kinase 2)
- MAPK1 (mitogen-activated protein kinase 1)
- MAPK3 (mitogen-activated protein kinase 3)
- MYC (MYC proto-oncogene, bHLH transcription factor)
- NCOA4 (nuclear receptor coactivator 4)
- NRAS (NRAS proto-oncogene, GTPase)
- NTRK1 (neurotrophic receptor tyrosine kinase 1)
- PAX8 (paired box 8)
- PPARG (peroxisome proliferator activated receptor gamma)
- RET (ret proto-oncogene)
- RXRA (retinoid X receptor alpha)
- RXRB (retinoid X receptor beta)
- RXRG (retinoid X receptor gamma)
- TCF7 (transcription factor 7)
- TCF7L1 (transcription factor 7 like 1)
- TCF7L2 (transcription factor 7 like 2)
- TFG (trafficking from ER to golgi regulator)
- TP53 (tumor protein p53)
- TPM3 (tropomyosin 3)
- TPR (translocated promoter region, nuclear basket protein)

Gene set: thyroid cancer
Link: http://www.genome.jp/kegg/pathway/hsa/hsa05216.html
